pyruvate transmembrane transport
Arabidopsis thaliana, Gene Ontology annotations

The directed movement of pyruvate across a membrane.

Identifier: GO:1901475
Synonyms: pyruvate membrane transport
Parent terms: is a pyruvate transport; is a carboxylic acid transmembrane transport
Child terms with annotated genes: plasma membrane pyruvate transport (1); pyruvate import into mitochondria (4)
Aspect: biological process
Evidence codes: IEA electronic annotation

Genes annotated directly (1):
- NHD1 (sodium:hydrogen antiporter 1): involved in, IEA

Further genes annotated to more specific terms (5):
- AT4G05590 (pyruvate carrier-like protein)
- AT4G14695 (Uncharacterized protein family (UPF0041))
- AT4G22310 (Uncharacterized protein family (UPF0041))
- AT5G20090 (Uncharacterized protein family (UPF0041))
- BASS2 (Sodium Bile acid symporter family)
